microRNA set: carbonyl reductase (NADPH) activity (GO:0004090)
Species: Mus musculus
Database: miEAA, GO Annotations indirect mature

microRNAs (1):
mmu-miR-124-3p
